Organism: Homo sapiens
Source: Harmonizome
disease gene evidence scores by manual literature curation

## pervasive developmental disorder
A developmental disorder of mental health that refers to a group of five disorders characterized by impairments in socialization and communication, as well as restricted interests and repetitive behaviors. (Human Disease Ontology, DOID_0060040)
Genes: MECP2

## autoimmune thyroiditis
An autoimmune disease of endocrine system that involves inflammation located_in thyroid gland caused by the immune system reacting against its own tissues. (Human Disease Ontology, DOID_7188)
Genes: CTLA4, HLA-DRB1, TG

## nail-patella syndrome
OMIM mapping confirmed by DO. [SN]. (Human Disease Ontology, DOID_9467)
Genes: LMX1B

## hereditary hemorrhagic telangiectasia
An autosomal dominant disease characterized by the presence of multiple arteriovenous malformations that lack intervening capillaries and result in direct connections between arteries and veins. (Human Disease Ontology, DOID_1270)
Genes: ACVRL1, ENG, SMAD4

## hidradenitis suppurativa
OMIM mapping confirmed by DO. [SN]. (Human Disease Ontology, DOID_2280)
Genes: NCSTN, PSEN1, PSENEN

## blepharophimosis, ptosis, and epicanthus inversus syndrome
OMIM mapping confirmed by DO. [SN]. (Human Disease Ontology, DOID_14778)
Genes: FOXL2

## marfan syndrome
OMIM mapping confirmed by DO. [SN]. (Human Disease Ontology, DOID_14323)
Genes: FBN1

## proteus syndrome
OMIM mapping confirmed by DO. [SN]. (Human Disease Ontology, DOID_13482)
Genes: AKT1

## idiopathic pulmonary fibrosis
Chronic and progressive fibrosis of the lung parenchyma of unknown cause. (Experimental Factor Ontology, EFO_0000768)
Genes: ELMOD2, MICA, SFTPA1, SFTPA2, SFTPC, TERT

## osteoporosis
Reduction of bone mass without alteration in the composition of bone, leading to fractures. Primary osteoporosis can be of two major types: postmenopausal osteoporosis (OSTEOPOROSIS, POSTMENOPAUSAL) and age-related or senile osteoporosis. (Experimental Factor Ontology, EFO_0003882)
Genes: LRP5

## sialuria
A lysosomal storage disease characterized by increased sialic acid in the urine. (Human Disease Ontology, DOID_3659)
Genes: GNE

## supravalvular aortic stenosis
Genes: ELN

## tic disorder
A specific developmental disorder that is characterized by the persistent presence of involuntary brief movements or sounds occuring intermittently and unpredictably out of a background of normal motor activity. (Human Disease Ontology, DOID_2769)
Genes: SLITRK1

## urea cycle disorder
An amino acid metabolic disorder that involves a deficiency of one of the enzymes in the urea cycle which is responsible for removing ammonia from the blood stream. (Human Disease Ontology, DOID_9267)
Genes: ARG1, ASS1, OTC, SLC25A13

## corneal disease
Genes: CYP1B1, FOXC1, FOXE3, PAX6, PITX2

## von hippel-lindau disease
OMIM mapping confirmed by DO. [LS]. (Human Disease Ontology, DOID_14175)
Genes: VHL

## neurohypophyseal diabetes insipidus
OMIM mapping confirmed by DO. [SN]. (Human Disease Ontology, DOID_12388)
Genes: AVP

## sleep disorder
A disease of mental health that involves disruption of sleep patterns. (Human Disease Ontology, DOID_535)
Genes: CHKB, HLA-DQA1, HLA-DQB1, HLA-DRB1, TNF, TNFRSF1B

## autoimmune disease of peripheral nervous system
An autoimmune disease of the nervous system that is the abnormal functioning of the immune system that causes your immune system to produce antibodies or T cells against cells and/or tissues in the peripheral nervous system. (Human Disease Ontology, DOID_0060033)
Genes: TNF

## progressive myoclonus epilepsy
Genes: CSTB, EPM2A, NHLRC1

## autoimmune lymphoproliferative syndrome
A hypersensitivity reaction type IV disease that is an inherited disorder in which the body cannot properly regulate the number of immune system cells (lymphocytes). It is characterized by the production of an abnormally large number of lymphocytes. Accumulation of excess lymphocytes results in enlargement of the lymph nodes, the liver, and the spleen. (Human Disease Ontology, DOID_6688)
Genes: CASP10, CASP8, FAS, FASLG, KRAS, NRAS

## sick sinus syndrome
Xref MGI. (Human Disease Ontology, DOID_13884)
Genes: HCN4, MYH6, SCN5A

## emery-dreifuss muscular dystrophy
A muscular dystrophy that chiefly affects muscles used for movement (skeletal) and heart (cardiac) muscle. (Human Disease Ontology, DOID_11726)
Genes: EMD, LMNA, SYNE1, SYNE2, TMEM43

## hereditary fructose intolerance syndrome
Genes: ALDOB

## hereditary lymphedema
A lymphedema commonly located_in legs, caused_by congenital abnormalities in the lymphatic system. (Human Disease Ontology, DOID_0050580)
Genes: FLT4

## peripheral neuropathy
A neuropathy that is located_in nerves of the peripheral nervous system. (Human Disease Ontology, DOID_0060053)
Genes: ELP1, NGF, SCN9A

## mucosulfatidosis
OMIM mapping confirmed by DO. [SN]. (Human Disease Ontology, DOID_0050441)
Genes: SUMF1

## nephrogenic diabetes insipidus
An impaired renal function disease characterized by a complete or partial resistance of the kidneys to vasopressin (ADH). (Human Disease Ontology, DOID_12387)
Genes: AQP2, AVPR2

## inflammatory bowel disease
An intestinal disease characterized by inflammation located_in all parts of digestive tract. (Human Disease Ontology, DOID_0050589)
Genes: ATG16L1, IL23R, IRGM, NOD2

## facioscapulohumeral muscular dystrophy
OMIM mapping confirmed by DO. [SN]. (Human Disease Ontology, DOID_11727)
Genes: H2AC11


Collection: DISEASES Curated Gene-Disease Association Evidence Scores
